# mpp2

Organism: Homo sapiens
Source: Harmonizome dataset GeneRIF Biological Term Annotations
Set type: biological term
Association: gene-biological term associations from literature-supported statements describing functions of genes
Measurement: association by literature curation

membrane protein, palmitoylated 2 (MAGUK p55 subfamily member 2). Palmitoylated membrane protein 2 is a member of a family of membrane-associated proteins termed MAGUKs (membrane-associated guanylate kinase homologs). MAGUKs interact with the cytoskeleton and regulate cell proliferation, signaling pathways, and intracellular junctions. Palmitoylated membrane protein 2 contains a conserved sequence, called the SH3 (src homology 3) motif, found in several other proteins that associate with the cytoskeleton and are suspected to play important roles in signal transduction. [provided by RefSeq, Jul 2008] (NCBI Entrez Gene Database, 4355)

Genes (3):
CADM1, MPP2, SRC
